Organism: Homo sapiens
Source: Rat Genome Database disease ontology annotations
Evidence codes: EXP inferred from experiment; IAGP association of genotype and phenotype

Genes annotated directly (1):
- AHSG (alpha 2-HS glycoprotein): EXP from CTD; IAGP from ClinVar; IAGP from OMIM; 2 more

Disease: alopecia-mental retardation syndrome 1
An alopecia-mental retardation syndrome that has material basis in homozygous mutation in the AHSG gene on chromosome 3q27.
Identifier: DOID:0080628
Synonyms: AHSG-RELATED CONDITION; alopecia-intellectual disability syndrome 1; AMR Syndrome; APMR1
Parent terms: is a autosomal recessive disease; is a alopecia-mental retardation syndrome
